Organism: Homo sapiens
Source: Enrichr library Rare Diseases GeneRIF ARCHS4 Predictions
Set type: genes associated with a disease
Resource: https://www.ncbi.nlm.nih.gov/gene/about-generif

Genes (200):
GPR107 BCL2L2 PRKCSH PTPN11 AP3D1 ARL8A AP1B1 AKT1S1 EIF4G1 SCAF1 FUBP3 MAPRE3 BAG6 WBP2 ATP2A2 SLC27A4 ATP1A1 PSAP HDGF AP1S1 DNAJC5 GDI1 KLF16 PES1 HCN2
YKT6 CDK16 ATP6AP1 GNB1 CAPNS1 RP11-343C2.11 CLUH GNB2 CENPB NFE2L1 CHERP PKM MTCH1 USP5 SGTA SURF4 DLG4 SDF4 CARM1 ATRN GLUD1 DYNLL2 FLII HDLBP PPP1R9B
CMTR1 CLSTN3 SIRPA TOLLIP MTSS2 SART1 PPP3R1 LMNB2 TAOK2 NOMO2 APP GLYR1 VCP MFN2 ANKRD52 FAM168B TMEM63B STIP1 HNRNPL SZRD1 RNF187 ARHGEF11 MINK1 ARF3 ATXN2L
PHRF1 ACO2 CYFIP1 AKT1 PRNP CDC37 HIRA CLIP2 PI4KA UPF1 PRKACA BLTP2 SBF1 GIT1 PDXK MAP4 NELFB PPFIA3 NACC2 SUPT5H FAM168A FKBP4 HNRNPUL2 PLD3 ERF
MAFG KHSRP TNPO2 PTPA TPD52L2 AGAP3 IGSF8 UBA1 CLTC NOP9 CCDC47 U2AF2 PIP5K1C NCS1 NOMO1 SAFB ATN1 XAB2 MAP2K1 CLPTM1 BSG ANAPC2 SLC4A2 CDC42BPB TBC1D9B
PLEKHM2 SUPT6H PPP5C SREBF2 OGDH SLC25A23 ABHD12 GTF3C1 LAMP1 KLC2 TRIM28 HNRNPUL1 SEC61A1 LRRC59 KDM5C KCTD2 ADGRB2 AP2B1 GRINA FBXL19 YWHAH WDR5 ZC3H7B CCAR2 PRRC2A
DCTN1 NCDN RANGAP1 GAA ILRUN CALM3 KIF1C GNL1 ATXN7L3 USF2 CHMP4B ASPNAT YBX1 DNAJB2 RAB5C YWHAG NACC1 PRPF8 CALR AP2M1 RAD23B SLC39A7 GANAB TRIP10 ZDHHC5
SPTAN1 PSMD3 POLR2A EIF4H NEURL4 SMG5 TEF ABR EIF3B SENP3 RAB35 TRAF7 NUCB1 USP19 APLP2 PRPF19 AARS1 PTBP1 DDB1 LONP1 VARS1 HK1 APH1A INTS1 TAF15

Gene list: Amyotrophic lateral sclerosis
